Organism: Homo sapiens
Source: Harmonizome dataset CTD Gene-Disease Associations
Set type: disease
Association: gene-disease associations by manual literature curation
Measurement: association by literature curation

Genes (181):
HSD3B2, MANEA, DNAH8, DBH, TYK2, SLC6A3, ICE2, AKR1C4, SLC22A2, ABCB1, CYP3A4, CYP2D6, KCNH2, PRL, DRD2, BDNF, FOS, HTR2C, CASP3, CAT, PENK, BAX, NPY, CYP2C19, HTR2A,
MAPK1, CYP1A2, CREB1, SLC6A4, GAD1, TAC1, FNDC4, EGR1, NUPR1, MAPK3, DEPP1, BCL2, TNF, PDYN, TH, CRH, DRD3, HRH1, DRD1, SOD1, SLC2A3, TAGLN, HMGCS1, ARC, NR0B2,
MAPK8, INHBE, SERPINA3, GDPD3, GABRA1, WIPI1, GSK3B, HTR1A, HOMER1, ASNS, JUNB, CYP2C9, HPN, FOSB, EGR2, MAP2, GFAP, GAD2, NR3C1, COMT, FABP1, JUN, AP1S1, LSS, IL6,
GABRG2, GRIN2B, RELA, CTNNB1, ALDH1A1, RGS4, AVP, CASP7, CDK5, GSTP1, GRIN1, NR4A1, MAOB, GOT2, GRM1, CAMK2A, DRD4, MAPK14, CYP3A5, GRIA2, OPRM1, INS, ASAH1, NFKB1, FAS,
FGF2, SREBF2, AKT1, ABCG2, VEGFA, CTSK, CES2, CXCL8, GSK3A, RGS2, PRKCB, SLC18A2, FOSL2, NGF, SLC22A3, POMC, BCL2L1, GABBR1, SREBF1, CREM, NR1I2, GNAI2, DUSP1, CYP2E1, GRIN2A,
GRK6, SOD2, FOSL1, NCAN, TRH, SYP, IFNG, LDLR, ELK1, CALCA, PKM, GABRB2, GRIA1, SCD, BCL2L11, PPP1R1B, SYT5, INHA, CDKN2C, MAOA, PARP1, CNR1, SGK1, DDC, RORB,
NTRK2, ADORA2A, SLC1A2, DCAF8, ARRB2, POR, ALDOA, GRM5, HTR7, SULT2A1, SLC22A1, CAMK2B, PPP5C, ADAM1A, MBP, OXT, NR4A2, GABRB3, REN, CYP2C8, EIF5A, SCG2, GRIK2, LOX, S100A9,
IL1A, IL1B, IL10, CEBPD, KCNJ3, PPP3CA

Set: Paranoid Disorders
Link: http://ctdbase.org/detail.go?type=disease&acc=MESH:D010259
